ACTL6A
Homo sapiens, miEAA, NPInter mature

microRNAs (64):
hsa-miR-106a-3p, hsa-miR-130a-3p, hsa-miR-130b-3p, hsa-miR-140-3p, hsa-miR-142-3p, hsa-miR-149-3p, hsa-miR-181b-3p, hsa-miR-18a-3p, hsa-miR-18b-5p, hsa-miR-190a-5p, hsa-miR-190b-5p, hsa-miR-196b-3p, hsa-miR-20b-3p, hsa-miR-217-5p, hsa-miR-25-3p, hsa-miR-27b-3p, hsa-miR-300, hsa-miR-301a-3p, hsa-miR-301b-3p, hsa-miR-302a-3p, hsa-miR-302b-3p, hsa-miR-302d-3p, hsa-miR-302e, hsa-miR-30b-3p, hsa-miR-30e-3p,
hsa-miR-3167, hsa-miR-3184-3p, hsa-miR-320b, hsa-miR-320c, hsa-miR-320d, hsa-miR-323a-3p, hsa-miR-335-3p, hsa-miR-338-3p, hsa-miR-33a-3p, hsa-miR-33b-3p, hsa-miR-340-5p, hsa-miR-3529-5p, hsa-miR-363-5p, hsa-miR-3666, hsa-miR-367-3p, hsa-miR-372-3p, hsa-miR-373-3p, hsa-miR-378c, hsa-miR-379-3p, hsa-miR-381-3p, hsa-miR-423-5p, hsa-miR-4295, hsa-miR-4429, hsa-miR-4500, hsa-miR-454-3p,
hsa-miR-4735-5p, hsa-miR-493-5p, hsa-miR-520a-5p, hsa-miR-520b-3p, hsa-miR-520c-3p, hsa-miR-520d-5p, hsa-miR-520e-3p, hsa-miR-526b-3p, hsa-miR-542-3p, hsa-miR-543, hsa-miR-5590-3p, hsa-miR-876-5p, hsa-miR-92a-1-5p, hsa-miR-92b-3p
